salicylic acid CTD 00007355
Homo sapiens, Enrichr library DSigDB

Set type: genes related to a drug: targets, kinase assay hits, perturbation signatures and literature links
Resource: http://tanlab.ucdenver.edu/DSigDB/DSigDBv1.0/

Genes (20):
AKR1C1 AKR1C2 AKR1C3 CHRM1 CHRM5 IL4 MAFF MPO MT1A PSMB10 PSMB9 SLC22A11 SLC22A6 SLC22A7 SLC22A9 TXN UGT1A10 UGT1A3 UGT1A7 UGT1A8
